Set: PMC8526018-KAUP A 1856493 SM1378.xlsx-Table S5- DUB genes-Table S5 Compared Deubiquitinating Enzyme Genes ZUP1
Species: Homo sapiens
Database: Enrichr library Rummagene transcription factors
Study: PMC8526018
Set type: gene sets mined from supplementary tables of open-access papers
Resource: https://rummagene.com/

Genes (110):
ALG13, ATXN3, BAP1, CYLD, JOSD1, JOSD2, MINDY1, MINDY2, MINDY3, MINDY4, MINDY4B, OTUB1, OTUB2, OTUD1, OTUD3, OTUD4, OTUD5, OTUD6A, OTUD6B, OTUD7A, OTUD7B, OTULIN, OTULINL, PAN2, TNFAIP3,
UCHL1, UCHL3, UCHL5, USP1, USP10, USP11, USP12, USP13, USP14, USP15, USP16, USP17L1, USP17L10, USP17L11, USP17L12, USP17L13, USP17L15, USP17L17, USP17L18, USP17L19, USP17L2, USP17L20, USP17L21, USP17L22, USP17L24,
USP17L25, USP17L26, USP17L27, USP17L28, USP17L29, USP17L3, USP17L30, USP17L4, USP17L5, USP17L6P, USP17L7, USP17L8, USP18, USP19, USP2, USP20, USP21, USP22, USP24, USP25, USP26, USP27X, USP28, USP29, USP3,
USP30, USP31, USP32, USP33, USP34, USP35, USP36, USP37, USP38, USP39, USP4, USP40, USP41P, USP42, USP43, USP44, USP45, USP46, USP47, USP48, USP49, USP5, USP50, USP51, USP53,
USP54, USP6, USP7, USP8, USP9X, USP9Y, USPL1, VCPIP1, YOD1, ZRANB1
